Gene list: GOBP_KETONE_BODY_CATABOLIC_PROCESS
Species: Mus musculus
Database: MSigDB 2026.2.Mm, GO biological process
Description: ketone body catabolic process
Exact source: GO:0046952

Members (5):
- Adhfe1 (alcohol dehydrogenase, iron containing, 1)
- Oxct2a (3-oxoacid CoA transferase 2A)
- Acat1 (acetyl-Coenzyme A acetyltransferase 1)
- Oxct1 (3-oxoacid CoA transferase 1)
- Oxct2b (3-oxoacid CoA transferase 2B)
